Organism: Canis lupus familiaris
Source: Gene Ontology annotations
Aspect: biological process
Evidence codes: IBA biological aspect of ancestor; IEA electronic annotation

Genes annotated directly (3):
- MT2A (metallothionein 1H): involved in, IEA
- A0A8I3MGP6: involved in, IEA
- MT1E (metallothionein 1E): involved in, IEA

Genes annotated directly: involved in, IBA; IEA (5):
A0A8I3NGB2, A0A8I3NL40, LOC119877135, MT-III, MT4

GO term: detoxification of copper ion
Any process that reduces or removes the toxicity of copper ion. These include transport of copper away from sensitive areas and to compartments or complexes whose purpose is sequestration of copper ion.
Identifier: GO:0010273
Parent terms: is a detoxification of inorganic compound; part of stress response to copper ion
